Disease: mutism
Species: Drosophila melanogaster
Database: Alliance of Genome Resources disease annotations
Description: A speech disorder that involves a complete inability to speak.
Identifier: DOID:4189
Synonyms: Conversion Mutism; conversion mutisms; Elective Mutism; Elective Mutisms; Kussmaul's Aphasia; Kussmaul Aphasia
Parent terms: is a Neurodevelopmental Disorders; is a speech disorder
Evidence codes: IEA electronic annotation

Associated genes (1):
- Nrx-IV (Neurexin IV): implicated via orthology, IEA based on CNTNAP2 (Hsa)
